Organism: Mus musculus
Source: Alliance of Genome Resources disease annotations
Evidence codes: IEA electronic annotation; TAS traceable author statement

Associated genes (1):
- Ret (ret proto-oncogene): implicated via orthology, IEA based on RET (Hsa), Ret (Dme) | implicated, TAS (Ret<tm2.1Cos>) PMID:10675330

Shown not to apply (1):
- Ret : not implicated, TAS PMID:10675330

Disease: multiple endocrine neoplasia type 2B
A multiple endocrine neoplasia characterized by medullary thyroid carcinoma, pheochromocytoma, multiple mucosal neuromas and intestinal ganglioneuromas, and often a marfanoid habitus and other skeletal abnormalities.
Identifier: DOID:10016
Synonyms: MEA 2b; MEA IIb; MEN 2b; MEN2b; MEN 3; MEN IIb
Parent terms: is a autosomal dominant disease; is a multiple endocrine neoplasia
